Organism: Candida albicans SC5314
Source: Candida Genome Database phenotype annotations

Genes whose perturbation gives this phenotype (4):
- CAS5 (Cas5p): null, homozygous diploid, classical genetics PMID:34491522
- NDH51 (Ndh51p): null, homozygous diploid, classical genetics PMID:33324355
- GOA1 (Goa1p): null, homozygous diploid, classical genetics PMID:33324355
- SMF12 (divalent metal ion transporter): null, homozygous diploid, classical genetics PMID:38380913

Phenotype: chemical compound accumulation: decreased (ergosterol)
Parent terms: is a chemical compound accumulation: decreased
